Drug targets in DrugBank (Homo sapiens), target genes, then the drug

MMP8: 2-(Biphenyl-4-Sulfonyl)-1,2,3,4-Tetrahydro-Isoquinoline-3-Carboxylic Acid
MMP8: 2-Thiomethyl-3-Phenylpropanoic Acid
MMP8: 3-AMINO-AZACYCLOTRIDECAN-2-ONE
MMP8: 3-FORMYL-2-HYDROXY-5-METHYL-HEXANOIC ACID HYDROXYAMIDE
MMP8: 5-[4-(2-Hydroxyethyl)-1-piperidinyl]-5-phenyl-2,4,6(1H,3H,5H)-pyrimidinetrione
MMP8: BUT-3-ENYL-[5-(4-CHLORO-PHENYL)-3,6-DIHYDRO-[1,3,4]THIADIAZIN-2-YLIDENE]-AMINE
MMP8: Glycinamide
MMP8: N-{2-[(4'-CYANO-1,1'-BIPHENYL-4-YL)OXY]ETHYL}-N'-HYDROXY-N-METHYLUREA
MMP9: (2R)-2-AMINO-3,3,3-TRIFLUORO-N-HYDROXY-2-{[(4-PHENOXYPHENYL)SULFONYL]METHYL}PROPANAMIDE
MMP9: (3R)-4,4-DIFLUORO-3-[(4-METHOXYPHENYL)SULFONYL]BUTANOIC ACID
MMP9: 2-Amino-N,3,3-Trimethylbutanamide
MMP9: 2-{[Formyl(Hydroxy)Amino]Methyl}-4-Methylpentanoic Acid
MMP9: 5-(4-PHENOXYPHENYL)-5-(4-PYRIMIDIN-2-YLPIPERAZIN-1-YL)PYRIMIDINE-2,4,6(2H,3H)-TRIONE
MOCS1, XDH: Fosdenopterin
MPL: Avatrombopag
MPL: Eltrombopag
MPL: Lusutrombopag
MPL: Romiplostim
MPL: SB-559448
MPL: Thrombopoietin
MPO: Cefdinir
MPO: Mitiperstat
MPO: Verdiperstat
MRC1: Technetium Tc-99m tilmanocept
MRM2: Plazomicin
MS4A1: Ibritumomab tiuxetan
MS4A1: Obinutuzumab
MS4A1: Ocrelizumab
MS4A1: Ofatumumab
MS4A1: Rituximab
MS4A1, EPCAM: Technetium Tc-99m nofetumomab merpentan
MS4A1: Ublituximab
MSLN: Amatuximab
MSTN: Stamulumab
MT-CO1, NOX1: Oxygen
MT-ND1, CCDC51, GRIA1, ATP2C1, GLRA1, GABRA1: Sevoflurane
MTAP: (2S,3S,4R,5S)-2-(4-Amino-4,5-dihydro-1H-pyrrolo[3,2-d]pyrimidin-7-yl)-5-[(methylsulfanyl)methyl]-3,4-pyrrolidinediol
MTAP: 5'-Deoxy-5'-(Methylthio)-Tubercidin
MTAP, ADORA3, ADORA2A, ADORA2B, ADORA1: 5'-S-methyl-5'-thioadenosine
MTAP, ACACB, APRT, PECR, SRPK2, ACP1: Adenine
